Gene set: GOBP_REGULATION_OF_ADENYLATE_CYCLASE_ACTIVATING_G_PROTEIN_COUPLED_RECEPTOR_SIGNALING_PATHWAY
Species: Homo sapiens
Database: MSigDB 2026.2.Hs, GO biological process
Description: regulation of adenylate cyclase-activating G protein-coupled receptor signaling pathway
Exact source: GO:0106070

Members (20):
PRKCA, GNAI2, ATP2B4, MRAP2, MGRN1, POMC, NRXN1, GSK3A, ASIP, CRTC3, RACK1, PDE4D, PDE3B, PDE2A, PDE4B, MRAP, NOS1, PDE3A, APLP1, AGRP
